Phenotype: Alexia
Species: Homo sapiens
Database: Human Phenotype Ontology gene annotations
Description: An acquired type of sensory aphasia where damage to the brain leads to the loss of the ability to read.
Identifier: HP:0010523
Synonyms: Text blindness; Word blindness
Parent terms: is a Abnormal speech pattern

Genes with this phenotype in their diseases (7):
- PSEN1 (presenilin 1): Semantic dementia (ORPHA:100069, frequent); Progressive non-fluent aphasia (ORPHA:100070, frequent)
- VCP (valosin containing protein): Progressive non-fluent aphasia (ORPHA:100070, frequent)
- MAPT (microtubule associated protein tau): Semantic dementia (ORPHA:100069, frequent); Progressive non-fluent aphasia (ORPHA:100070, frequent)
- TMEM106B (transmembrane protein 106B): Semantic dementia (ORPHA:100069, frequent); Progressive non-fluent aphasia (ORPHA:100070, frequent)
- TREM2 (triggering receptor expressed on myeloid cells 2): Semantic dementia (ORPHA:100069, frequent); Progressive non-fluent aphasia (ORPHA:100070, frequent)
- CHMP2B (charged multivesicular body protein 2B): Semantic dementia (ORPHA:100069, frequent); Progressive non-fluent aphasia (ORPHA:100070, frequent)
- GRN (granulin precursor): Semantic dementia (ORPHA:100069, frequent); Progressive non-fluent aphasia (ORPHA:100070, frequent)
